myeloid cell homeostasis (GO:0002262)
Mus musculus, miEAA, GO Annotations indirect mature

microRNAs (38):
- mmu-miR-1941-5p
- mmu-miR-98-5p
- mmu-miR-142a-3p
- mmu-miR-466i-5p
- mmu-miR-467a-5p
- mmu-miR-125b-5p
- mmu-miR-122-5p
- mmu-miR-23a-3p
- mmu-miR-466q
- mmu-miR-29b-3p
- mmu-miR-466l-5p
- mmu-miR-362-3p
- mmu-miR-466i-3p
- mmu-miR-181b-5p
- mmu-miR-338-5p
- mmu-miR-878-5p
- mmu-miR-106b-5p
- mmu-miR-146a-5p
- mmu-miR-466k
- mmu-miR-329-3p
- mmu-miR-344c-3p
- mmu-miR-500-3p
- mmu-miR-410-5p
- mmu-miR-344-3p
- mmu-miR-27a-3p
- mmu-miR-501-3p
- mmu-miR-24-3p
- mmu-miR-210-3p
- mmu-miR-466d-5p
- mmu-miR-1188-5p
- mmu-miR-654-3p
- mmu-miR-3071-5p
- mmu-let-7i-5p
- mmu-miR-17-5p
- mmu-miR-10a-5p
- mmu-miR-541-5p
- mmu-miR-223-3p
- mmu-miR-9-5p
